COQ10B (Homo sapiens): relations recorded in curated interaction databases

COQ10B interacts with BCKDHA (BioGRID) [PMID 27499296]; C1QBP (BioGRID) [PMID 27499296]; CHCHD2 (BioGRID) [PMID 27499296]; CLPB (BioGRID) [PMID 27499296]; CYCS (BioGRID) [PMID 27499296]; DDX39A (BioGRID) [PMID 32393512]; DUX4L9 (IntAct) [PMID 26816005]; ECH1 (BioGRID) [PMID 27499296]; ELAVL1 (BioGRID) [PMID 19322201]; ESR2 (BioGRID) [PMID 29509190]; FTL (BioGRID) [PMID 33961781]; HNF1A (BIND) [PMID 14988562]; HNF4A (BIND) [PMID 14988562]; PITRM1 (BioGRID) [PMID 27499296]; POLDIP2 (BioGRID) [PMID 27499296]; STOML2 (BioGRID) [PMID 27499296]; TIMM8B (BioGRID) [PMID 27499296]; ZRANB1 (BioGRID) [PMID 35944360].